# MP_SPERMIATION_FAILURE

Organism: Mus musculus
Source: MSigDB 2026.2.Mm, Mammalian Phenotype Ontology

complete inability to release mature spermatids from the supporting Sertoli cells into the lumen of seminiferous tubules prior to their passage to the epididymis

Members (11):
Asb17, Baz1a, Ccdc42, Ccer1, Cetn1, Chd5, Cstf2t, Ehd1, Henmt1, Katnal2, Mkrn2

Exact source: MP:0014685
